Organism: Homo sapiens
Source: miEAA, miRTarBase mature

microRNAs (37):
- hsa-miR-450a-2-3p
- hsa-miR-4534
- hsa-miR-615-3p
- hsa-miR-6864-3p
- hsa-miR-509-3p
- hsa-miR-4756-3p
- hsa-miR-8060
- hsa-miR-148b-3p
- hsa-miR-767-5p
- hsa-miR-6825-5p
- hsa-miR-6883-5p
- hsa-miR-6133
- hsa-miR-6785-5p
- hsa-miR-4524a-3p
- hsa-miR-2110
- hsa-miR-3175
- hsa-miR-183-5p
- hsa-miR-6127
- hsa-miR-1249-5p
- hsa-miR-6854-5p
- hsa-miR-149-3p
- hsa-miR-6130
- hsa-miR-4510
- hsa-miR-139-3p
- hsa-miR-6797-5p
- hsa-miR-124-3p
- hsa-miR-6810-5p
- hsa-miR-9-5p
- hsa-miR-6857-5p
- hsa-miR-4670-3p
- hsa-miR-3672
- hsa-miR-218-5p
- hsa-miR-8082
- hsa-miR-148a-3p
- hsa-miR-6129
- hsa-miR-4728-5p
- hsa-miR-152-3p

microRNA set: HLA-A
